# Moyamoya disease

Organism: Rattus norvegicus
Source: Rat Genome Database disease ontology annotations
Evidence codes: IDA direct assay; ISO sequence orthology

A cerebral arterial disease characterized by constriction of certain arteries at the base of the brain. Blood flow is blocked by the constriction and also by blood clots.

Genes annotated directly (6):
- Acta2 (actin alpha 2, smooth muscle): ISO from ClinVar PMID:25741868
- Mir126b (microRNA 126b): treatment, IDA PMID:32644942
- Phactr1 (phosphatase and actin regulator 1): disease progression, ISO PMID:32411507
- Pkhd1 (PKHD1 ciliary IPT domain containing fibrocystin/polyductin): ISO from ClinVar PMID:25741868
- RT1-CE16 (RT1 class I, locus CE16): susceptibility, ISO PMID:22234791
- Timp2 (TIMP metallopeptidase inhibitor 2): ISO PMID:16723886

Further genes annotated to more specific terms (5):
- Ano1 (anoctamin 1)
- Eng (endoglin)
- Gucy1a1 (guanylate cyclase 1 soluble subunit alpha 1)
- Nos3 (nitric oxide synthase 3)
- Rnf213 (ring finger protein 213)

Identifier: DOID:13099
Synonyms: cerebrovascular Moyamoya disease; classic Moyamoya disease; Moya Moya disease; Moyamoya syndrome; MYMY; progressive intracranial arterial occlusion
Parent terms: is a carotid artery disease; is a cerebral arterial disease; is a Arterial Occlusive Diseases
Child terms with annotated genes: Moyamoya Disease 5 (1); Moyamoya Disease 7 (1); Moyamoya Disease 1 (1); Moyamoya Disease 6 with Achalasia (1); Moyamoya Disease 2 (2); Moyamoya Disease 8 (1)
